Callospermophilus madrensis: curated Gene Ontology annotations
Source: UniProt-GOA
Evidence codes: ISS sequence or structural similarity

mitochondrial inner membrane (cellular component, GO:0005743)
- MT-CYB (Cytochrome b): located in, ISS
